# congenital muscular dystrophy with cataracts and intellectual disability

Organism: Xenopus laevis
Source: Alliance of Genome Resources disease annotations
Evidence codes: IEA electronic annotation

A congenital muscular dystrophy characterized by onset of progressive muscle weakness in early childhood with autosomal recessive inheritance that has material basis in homozygous or compound heterozygous mutation in the INPP5K gene (607875) on chromosome 17p13.

Associated genes (1):
- inpp5k.L (inositol polyphosphate-5-phosphatase K L homeolog): implicated via orthology, IEA based on INPP5K (Hsa)

Identifier: DOID:0080197
Synonyms: congenital muscular dystrophy with cataracts and impaired intellectual development; MDCCAID
Parent terms: is a congenital muscular dystrophy; is a autosomal recessive disease; is a intellectual disability; is a limb-girdle muscular dystrophy; is a cataract
